Set: GOBP_NEGATIVE_REGULATION_OF_CALCIUM_ION_TRANSPORT
Species: Homo sapiens
Database: MSigDB 2026.2.Hs, GO biological process
Description: negative regulation of calcium ion transport
Exact source: GO:0051926

Members (53):
- ADRA2A (adrenoceptor alpha 2A)
- ATP1A2 (ATPase Na+/K+ transporting subunit alpha 2)
- BIN1 (bridging integrator 1)
- CACNA1F (calcium voltage-gated channel subunit alpha1 F)
- CALCA (calcitonin related polypeptide alpha)
- CALM1 (calmodulin 1)
- CALM2 (calmodulin 2)
- CALM3 (calmodulin 3)
- CAV3 (caveolin 3)
- CBARP (CACN subunit beta associated regulatory protein)
- CRHR1 (corticotropin releasing hormone receptor 1)
- EPO (erythropoietin)
- EPPIN (epididymal peptidase inhibitor)
- FKBP1B (FKBP prolyl isomerase 1B)
- FMR1 (fragile X messenger ribonucleoprotein 1)
- GPR35 (G protein-coupled receptor 35)
- GSTO1 (glutathione S-transferase omega 1)
- HES1 (hes family bHLH transcription factor 1)
- INPP5K (inositol polyphosphate-5-phosphatase K)
- LILRB1 (leukocyte immunoglobulin like receptor B1)
- LILRB2 (leukocyte immunoglobulin like receptor B2)
- MCUB (mitochondrial calcium uniporter dominant negative subunit beta)
- MIR1-1 (microRNA 1-1)
- MIR200C (microRNA 200c)
- MIR208A (microRNA 208a)
- MIR208B (microRNA 208b)
- MIR328 (microRNA 328)
- MIR34A (microRNA 34a)
- MIR424 (microRNA 424)
- MIR499A (microRNA 499a)
- MRLN (myoregulin)
- NOS1 (nitric oxide synthase 1)
- NTSR1 (neurotensin receptor 1)
- PACSIN3 (protein kinase C and casein kinase substrate in neurons 3)
- PLN (phospholamban)
- PPP3CA (protein phosphatase 3 catalytic subunit alpha)
- PPP3CB (protein phosphatase 3 catalytic subunit beta)
- PPP3CC (protein phosphatase 3 catalytic subunit gamma)
- PPP3R1 (protein phosphatase 3 regulatory subunit B, alpha)
- PPP3R2 (protein phosphatase 3 regulatory subunit B, beta)
- SEMG1 (semenogelin 1)
- SESTD1 (SEC14 and spectrin domain containing 1)
- SLC30A1 (solute carrier family 30 member 1)
- SLN (sarcolipin)
- STC1 (stanniocalcin 1)
- TGFB1 (transforming growth factor beta 1)
- TLR9 (toll like receptor 9)
- TMBIM6 (transmembrane BAX inhibitor motif containing 6)
- UBQLN1 (ubiquilin 1)
- UBR3 (ubiquitin protein ligase E3 component n-recognin 3)
- UCP2 (uncoupling protein 2)
- VDAC1 (voltage dependent anion channel 1)
- YWHAE (tyrosine 3-monooxygenase/tryptophan 5-monooxygenase activation protein epsilon)
